GO term: energy reserve metabolic process
Species: Danio rerio
Database: Gene Ontology annotations
Description: The chemical reactions and pathways by which a cell derives energy from stored compounds such as fats or glycogen.
Identifier: GO:0006112
Synonyms: energy reserve metabolism
Parent terms: is a energy derivation by oxidation of organic compounds
Child terms with annotated genes: glycogen metabolic process (24)
Aspect: biological process
Evidence codes: IDA direct assay; IMP mutant phenotype

Genes annotated directly (3):
- mc4r (melanocortin 4 receptor): involved in, IDA PMID:23869017
- mrap2a (melanocortin 2 receptor accessory protein 2a): involved in, IMP PMID:23869017
- mrap2b (melanocortin 2 receptor accessory protein 2b): involved in, IMP PMID:23869017

Further genes annotated to more specific terms (24):
agla, aglb, atg3, epm2a, gaa, gbe1a, gbe1b, gyg2, gys2, phka1b, phka2, phkb, phkg1b, ppp1r3ca, ppp1r3cb, pygb, pygl, pygmb, stbd1, ugp2a, ugp2b, wdr45, wdr45b, wipi2
